Organism: Caenorhabditis elegans
Source: ChIP-Atlas target genes
Method: ChIP-seq peaks within 1 kb of the transcription start site, averaged over public experiments; at most 1,000 genes are listed

Genes ranked by mean peak score (677):
C26H9A.3, K08D8.6, K08D8.1, Y62E10A.3, Y80D4G.2, Y51B9A.5, Y57G11C.8, Y1A5A.1, C36E8.6, trf-2, clec-9, sre-47, fbxa-75, Y23H5B.3, clc-23, Y8A9A.2, asp-19, spcs-3, K12H4.6, K12H4.5, K12H4.3, ZK1053.2, Y47H10A.4, srh-246, rgs-8.2,
elk-2, age-1, Y62H9A.7, Y41E3.13, F55C5.17, C53C11.4, M01F1.9, clec-223, fbxa-221, frm-7, pck-2, eel-1, spd-5, npp-6, F39E9.14, rgs-8.1, nhr-141, sre-23, ears-2, uncp-18, atx-2, ecps-1, nrde-2, atad-3, irld-1,
vps-39, T13G4.4, tasp-1, rnf-113, K01G5.10, mog-4, C04A11.5, snx-13, snr-1, supr-1, dnj-28, C55C3.8, Y106G6E.8, col-85, rps-24, T02E1.2, rpl-35, col-181, mdt-8, Y62F5A.12, prp-19, emb-1, K10D2.5, mlcd-1, W02D3.4,
W02D3.13, unc-85, mpk-2, F44E7.4, K08F11.1, T13C5.6, C14F11.7, vps-51, lin-35, mrps-28, cpt-3, Y73F4A.1, F55A11.6, rpl-3, C17H11.4, nlp-4, exos-3, F59C6.18, wbp-4, F56G4.6, twk-5, C03H12.1, M02F4.2, ints-8, lig-4,
akap-17A, clk-2, C07H6.2, gcy-33, cpr-9, oac-12, Y105C5A.10, Y32B12B.4, nhr-255, sup-35, Y48A6C.4, Y50D4C.5, sec-15, C28G1.2, cnk-1, F09E5.8, rab-7, mex-1, W03C9.5, mrps-21, jmjd-1.2, F29B9.11, str-52, srbc-20, spe-48,
spgt-1, snx-17, C09E7.7, cye-1, elpc-4, C26B2.7, nmad-1, hach-1, cfim-2, chaf-2, Y71G12B.30, ets-5, rae-1, F28H6.7, fbxl-4, F20D12.12, klp-6, T27A3.8, mec-6, pdl-1, Y41D4A.6, Y41D4A.4, bag-1, lem-2, T07F10.3,
C34C12.9, czw-1, egl-17, set-25, eif-3.B, pcrg-1, E04F6.6, haf-9, ech-5, F56B3.11, mcm-3AP, pfd-5, exos-9, pak-2, C45B11.9, C45B11.8, sre-1, B0495.9, Y53F4B.26, sor-3, duo-3, W01D2.3, cyn-10, tre-1, dad-1,
spat-1, F57C2.5, spe-15, tag-267, tag-266, wrt-3, Y81B9A.2, eif-3.C, plrg-1, npp-18, frm-5.2, brc-1, rpl-15, K11H12.8, K11H12.1, nfm-1, anmt-2, ippk-1, Y53F4B.7, wdr-83, rnf-121, C16C10.4, hsp-60, eif-3.E, Y22D7AL.10,
B0511.17, aman-2, F58H1.3, cdc-48.1, Y92H12BR.3, Y92H12BR.2, teg-1, nsf-1, mcm-10, chst-1, adr-1, C41C4.9, F39G3.3, egg-5, Y51F10.4, W03H9.2, Y43F4A.4, F26G1.1, ahsa-1, C01G10.7, F13A7.14, intk-1, rom-4, pod-2, W09B6.4,
ZK1248.17, H41C03.3, D2096.7, ptc-1, nas-10, ttll-4, pinn-1, rps-23, rps-16, mut-15, fib-1, dpm-3, Y59A8B.24, bmy-1, F09E5.11, pph-5, pola-1, Y47D3A.1, C46F11.4, srh-19, pot-3, set-2, mdt-26, ift-43, fut-3,
fld-1, dnj-29, ndua-2, F10E9.7, F10E9.5, F10E9.4, C01C4.3, tba-7, W09G10.9, Y65A5A.2, dhhc-4, ZK757.1, rpl-18A, cyc-2.1, ZK1321.4, Y17G9B.5, enu-3.1, smrd-1, sao-1, cest-5.1, algn-13, R10D12.13, C01B10.9, ZK622.4, spd-1,
Y34D9A.3, tmem-107, rps-26, rocf-1, pqn-71, sws-1, mrps-35, eas-1, F22G12.4, rps-28, Y41D4B.4, wrb-1, Y50D4A.6, Y73B6BL.29, B0284.3, rcor-1, Y71A12B.12, F13H8.2, hsp-90, C47E8.4, C47E8.11, usp-4, twk-48, fzo-1, W07G1.1,
mrt-2, sas-4, F10E9.11, F10E9.10, gst-27, gst-26, kat-1, kars-1, cox-5A, ccdc-47, sas-5, piit-1, Y75B12B.11, C04A2.15, let-630, hcp-6, lrpr-1, sco-1, C01F1.6, rml-4, ftt-2, C06A1.6, mars-1, F58B3.6, smvt-1,
ced-5, R11.4, F01D4.5, pqn-51, K11D12.14, ruvb-1, C45G9.2, C45G9.11, rpl-37A, bop-1, cav-2, micu-3, cept-2, set-21, rpl-7A, lin-61, bub-1, mom-1, lev-9, unc-58, ufd-3, C05C10.5, arrd-24, pph-4.1, Y75B8A.31,
F25H9.7, ppcd-1, kgb-1, T07A9.12, epn-1, tos-1, Y56A3A.7, fmo-2, cox-6A, swsn-3, krr-1, gei-6, ash-2, nosr-1, btf-1, W09C5.12, srx-125, mrpl-18, phka-1, smc-3, gly-9, C14B9.3, app-1, Y46E12BL.2, his-68,
his-67, alg-5, drap-1, Y54E10A.10, W02H5.2, W02H5.19, W02H5.11, ogdh-1, mog-3, rbd-1, T23F6.3, pptr-2, F23B12.4, sdz-19, Y57G11C.22, pgap-1, ima-1, dvc-1, C04C11.25, taf-12, F33G12.3, hsp-1, clec-196, nlp-81, hda-11,
xpo-7, Y4C6B.3, F08G2.5, Y39E4B.6, num-1, rpa-2, col-71, cct-7, Y49F6B.2, T10B5.4, F55B11.5, col-185, cbp-1, Y70C5C.1, sms-2, M04B2.7, C49A9.10, B0205.1, edc-4, T14B4.9, T14B4.3, tub-2, Y71G12A.5, trap-3, sec-61.B,
uri-1, mdt-18, mrck-1, T04D3.8, ppat-1, glit-1, dnj-14, C53B4.3, pole-1, bet-2, ska-1, Y106G6H.16, F44E5.4, tag-340, nhl-2, Y57G11C.1130, Y22D7AL.6, Y76B12C.6, cblc-1, ZK546.2, ZK546.19, smu-2, pqn-59, Y49F6B.8, W04C9.4,
kin-29, his-6, his-5, his-66, his-65, his-58, his-57, his-47, cyp-31A2, din-1, npp-8, cmtr-1, ztf-20, F52G2.3, spc-1, ttc-7, mtss-1, mppb-1, mig-22, fem-3, ddp-1, gpb-1, csp-2, T22F3.2, ugt-24,
Y43F8B.2, C49A9.6, jtr-1, bed-1, Y77E11A.7, wshc-4, sri-5, rsr-1, spcs-2, rps-19, mrg-1, hsr-9, mzt-1, enu-3.3, sluh-7, pdi-6, ZK816.3, Y105C5A.1272, Y105C5A.1268, F54D5.5, zig-9, sec-61.G, pcyt-2.1, F32D8.7, F32D8.13,
fbxl-2, swsn-7, K05C4.7, unc-43, ekl-6, arr-1, Y43C5B.2, syd-2, hsp-12.3, F38E11.9, fbxb-58, rsl-24D1, nhr-142, math-33, erfa-3, cwc-15, zfr-1, F44E7.9, fust-1, nsun-1, mekk-3, flp-23, cox-6B, nduc-2, Y71H2AM.20,
R148.3, hil-7, kola-3, uba-5, knl-1, coa-3, clec-53, cct-8, aqp-9, Y55F3AR.2, F35D11.4, F01F1.3, F01F1.15, F01F1.11, C02F5.2, C02F5.10, B0205.9, F53E10.6, F47G9.6, srv-21, clec-126, rab-19, Y62E10A.23, Y62E10A.20, smc-5,
scpl-3, nhr-41, dnj-13, F54D5.9, mrpl-15, mdt-19, apb-1, eelo-2, T10B5.3, gphr-1, gex-4, tba-1, set-16, drr-2, cox-5B, F09C8.2, nssp-50, rps-3A, ifet-1, T26C11.2, sec-12, K02B12.2, rict-1, gfm-1, eif-3.I,
F32D8.5, F32D8.4, F32D8.14, mtx-1, dnj-12, exos-8, serp-1.1, sax-2, npp-14, lmtr-3, ctns-1, cel-1, cdc-48.2, atp-5, Y48G8AR.8, strt-7, mdf-2, ajm-1, T27A8.7, abcf-2, T27E9.2, C16B8.3, srx-113, npp-12, T23H2.3,
F56H9.6, C16C8.18, daf-19, thum-1, upp-1, let-526, H05C05.2, F12D9.2, C27C12.4, C27C12.1, miz-1, Y54G11A.2, enu-3.5, egl-30, cec-7, C53H9.4, mans-3, cul-5, etfr-1, his-62, his-61, gfi-3, Y18D10A.4, M163.8, M163.11,
set-20, fbxb-112, eef-1G, ctf-4, cpt-2, clec-47, C08F8.9, T24B8.3, srw-85, met-1, arf-1, C43E11.12, sri-40, myrf-2, gsa-1, Y105C5A.15, nhr-47, dnj-19, spig-12, F29A7.6, F29A7.3, ben-1, nhr-225, saeg-1, lin-66,
ZK154.6, ZK154.5, Y38E10A.24, Y38E10A.22, F58D5.5, ubc-6, phip-1, gpa-7, cids-2, aka-1, ife-3, B0348.10, puf-9, atat-2, eat-16, W06H8.6, mtm-3, Y48E1C.2, sax-7, unc-60, F53E2.2, vps-32.1, icd-1, C56C10.7, unc-86,
ceh-6, ceh-18

Factor: ceh-51 (Homeobox protein ceh-51)
